Set: decreased circulating glucose level
Species: Mus musculus (genes given as human orthologs)
Database: Harmonizome dataset MPO Gene-Phenotype Associations
Description: less than the normal concentration in the blood of this major monosaccharide of the body; it is an important energy source (Mammalian Phenotype Ontology, MP_0005560)
Link: http://www.informatics.jax.org/searches/Phat.cgi?id=MP:0005560
Set type: phenotype
Association: gene-phenotype associations from phenotyping studies of knockout mice
Measurement: association by various assays depending on phenotype

Genes (257):
ABCC8, ABCC9, ABCG1, ABHD5, ACACB, ACADL, ACADM, ACADS, ACADVL, ACER1, ACOT11, ACSS1, ACTB, ADCYAP1, ADRA2A, AGL, AKAP9, AKT2, APOA2, APOE, AQP7, ARRDC3, ARX, ATF4, ATN1,
ATP8A2, ATXN2, AVPR2, BACH2, BAG3, BCAT2, BMAL1, BRD2, BSCL2, C3, CABP1, CBX6, CD36, CDKAL1, CDO1, CEBPA, CEBPB, CES1, CHRM3, CIDEC, CLCN3, CNOT3, COL1A1, CPE, CPT1A,
CRBN, CRTC2, CXCL14, CYB561, DBH, DBN1, DECR1, DERL2, DGAT1, DGAT2, E2F1, EDN2, EIF2S1, EIF4EBP1, ELMO1, ELMOD1, ENTPD5, EPM2A, EPM2AIP1, ERCC1, ESR2, FABP3, FABP4, FABP5, FAH,
FGF21, FGF23, FGFR2, FOXA1, G6PC1, G6PC2, GATM, GBE1, GCGR, GCK, GGA1, GGA2, GGA3, GHR, GHRHR, GHRL, GHSR, GNAO1, GNAS, GNMT, GPC3, GPR68, GSK3B, GYS2, H6PD,
HADH, HADHA, HADHB, HELLS, HIF1A, HIF1AN, HLTF, HMGB1, HSD11B1, HTR2C, IFT80, IFT88, IGF1, IKBKE, IL10RB, INHBA, INPP5K, INPPL1, IRS1, IRS4, ITPRID2, JAK1, JAM3, JUND, KCNB1,
KCNJ11, KL, KLF15, KMT5B, LCLAT1, LDHA, LEP, LEPR, LMNA, LRP6, MAGEL2, MAP3K1, MAPK13, MAPK14, MAPK8, MARK2, MARK3, MARK4, MBD5, MBOAT4, MC2R, MECOM, MEN1, MGAT2, MIR184,
MIR378A, MSTN, MYBBP1A, NACAD, NAMPT, NCOA3, NFE2L2, NMNAT1, NMUR2, NOS3, NPC1L1, NQO1, NR1H4, NR2C2, NSUN2, ONECUT1, OXCT1, P2RX6, PANK1, PARVB, PCK1, PCSK1, PCSK2, PDK4, PDYN,
PGR, PHF20, PHIP, PHOX2A, PIK3R1, PIK3R2, PITPNA, PNPLA2, POLG, PPARA, PPARD, PPARGC1A, PPP1R3B, PPP3CA, PRKAB2, PTF1A, PTHLH, PTP4A3, PTPN1, RAPGEF3, RETN, RETREG3, RIMS2, RMI1, RNF183,
RNF213, RPE65, RRAGA, RRM2B, RUNX3, SAMD4A, SCD, SCG5, SEC23B, SENP2, SERTAD2, SIK3, SIRT6, SLC12A1, SLC13A5, SLC16A2, SLC20A2, SLC22A5, SLC25A13, SLC37A4, SLC5A1, SLC5A2, SMOC1, SNRPN, SOCS7,
SOD2, SPNS2, SPP1, SPTB, SSTR5, ST3GAL5, SUCO, SYTL4, TBC1D1, TBC1D4, TBKBP1, TBX19, TCF7L2, TNF, TNKS, TRAF3, TRIP10, TWIST2, TXNIP, UBE3B, UBR1, UCP2, UCP3, UMOD, USH1C,
VGF, VIPR1, WHRN, WWOX, XPNPEP1, ZBTB20, ZMPSTE24
